# histamine N-methyltransferase activity

Organism: Sus scrofa
Source: Gene Ontology annotations
Aspect: molecular function
Evidence codes: IEA electronic annotation

Catalysis of the reaction: S-adenosyl-L-methionine(1+) + histamine = N(tau)-methylhistamine + S-adenosyl-L-homocysteine + H+.

Genes annotated directly (1):
- HNMT (histamine N-methyltransferase): enables, IEA

Identifier: GO:0046539
Parent terms: is a N-methyltransferase activity; is a S-adenosylmethionine-dependent methyltransferase activity
